Organism: Mus musculus
Source: Gene Ontology annotations
Aspect: cellular component
Evidence codes: IBA biological aspect of ancestor; IEA electronic annotation; ISO sequence orthology; ISS sequence or structural similarity

Genes annotated directly (3):
- Ddx42 (DEAD box helicase 42): part of, ISS; IEA; ISO
- Sf3a1 (splicing factor 3a, subunit 1): part of, ISS; IBA; IEA; ISO
- Snrpc (U1 small nuclear ribonucleoprotein C): part of, IEA

Genes annotated directly: part of, IBA (14):
- Luc7l (Luc7-like)
- Sf3a2 (splicing factor 3a, subunit 2)
- Prpf40b (pre-mRNA processing factor 40B)
- Snrnp70 (small nuclear ribonucleoprotein 70 (U1))
- Snrpb (small nuclear ribonucleoprotein B)
- Snrpn (small nuclear ribonucleoprotein N)
- U2af2 (U2 small nuclear ribonucleoprotein auxiliary factor (U2AF) 2)
- Prpf40a (pre-mRNA processing factor 40A)
- Prpf39 (pre-mRNA processing factor 39)
- Luc7l3 (LUC7-like 3 (S. cerevisiae))
- Snrpg (small nuclear ribonucleoprotein polypeptide G)
- Luc7l2 (LUC7-like 2 (S. cerevisiae))
- Sf3b1 (splicing factor 3b, subunit 1)
- Lsm7 (LSM7 homolog, U6 small nuclear RNA and mRNA degradation associated)

GO term: U2-type prespliceosome
A spliceosomal complex that is formed by association of the 5' splice site with the U1 snRNP, while the branch point sequence is recognized by the U2 snRNP. The prespliceosome includes many proteins in addition to those found in the U1 and U2 snRNPs. Commitment to a given pair of 5' and 3' splice sites occurs at the time of prespliceosome formation.
Identifier: GO:0071004
Synonyms: major prespliceosome
Parent terms: is a U2-type spliceosomal complex; is a prespliceosome
